Smad4 (SMAD family member 4) (part 1 of 4)
Mus musculus, TFLink, small- and large-scale evidence

Targets (10941):
1110004F10Rik, 1500011B03Rik, 1600014C23Rik, 1700001O22Rik, 1700010I14Rik, 1700020L13Rik, 1700056E22Rik, 1700064H15Rik, 1700069L16Rik, 1810010H24Rik, 1810024B03Rik, 1810049J17Rik, 1810062G17Rik, 2010109A12Rik, 2200002D01Rik, 2210016L21Rik, 2210418O10Rik, 2310009B15Rik, 2310022A10Rik, 2310057M21Rik, 2310061I04Rik, 2410002F23Rik, 2510039O18Rik, 2610021A01Rik, 2700049A03Rik,
2810021J22Rik, 2810408A11Rik, 3110001I22Rik, 3300002I08Rik, 4833439L19Rik, 4921504E06Rik, 4930447C04Rik, 4930503L19Rik, 4930519G04Rik, 4930519P11Rik, 4930524J08Rik, 4930558K02Rik, 4930579F01Rik, 4931422A03Rik, 4933406P04Rik, 4933424G06Rik, 4933427D14Rik, 4933430I17Rik, 6330409D20Rik, 6430548M08Rik, 6430550D23Rik, 6820408C15Rik, 9030612E09Rik, 9130213A22Rik, 9330161L09Rik,
9430015G10Rik, 9530068E07Rik, 9930022D16Rik, A2m, A330017A19Rik, A4galt, A530084C06Rik, A630001G21Rik, A730049H05Rik, A730061H03Rik, A830005F24Rik, A930004D18Rik, A930033H14Rik, AA474408, Aaas, Aacs, Aagab, Aak1, Aamdc, Aamp, Aanat, Aar2, Aars1, Aars2, Aarsd1,
Aasdh, Aasdhppt, Aatf, Aatk, Abat, Abca1, Abca14, Abca17, Abca2, Abca3, Abca4, Abca5, Abca7, Abca8b, Abcb10, Abcb11, Abcb1b, Abcb6, Abcb7, Abcb8, Abcb9, Abcc10, Abcc4, Abcc5, Abcc6,
Abcc8, Abcd1, Abcd3, Abcd4, Abce1, Abcf1, Abcf2, Abcf3, Abcg1, Abcg2, Abhd10, Abhd11, Abhd12, Abhd13, Abhd14a, Abhd14b, Abhd15, Abhd17a, Abhd17b, Abhd17c, Abhd18, Abhd2, Abhd4, Abhd5, Abhd8,
Abi1, Abi2, Abi3, Abitram, Abl1, Abl2, Ablim1, Ablim2, Ablim3, Abr, Abraxas1, Abraxas2, Abt1, Abtb1, Abtb3, Acaa1a, Acaa2, Acaca, Acacb, Acad10, Acad11, Acad12, Acad8, Acad9, Acadl,
Acads, Acadsb, Acan, Acap2, Acap3, Acat2, Acbd3, Acbd4, Acbd5, Acbd6, Acbd7, Accs, Ace, Acer2, Acer3, Ache, Acin1, Ackr2, Ackr3, Ackr4, Ackr5, Acly, Aco1, Aco2, Acot1,
Acot11, Acot13, Acot7, Acot8, Acot9, Acox1, Acox3, Acp1, Acp2, Acp5, Acp6, Acsf2, Acsf3, Acsl1, Acsl3, Acss1, Acss2, Acta2, Actb, Actg1, Actl6a, Actl6b, Actn1, Actn3, Actn4,
Actr10, Actr1b, Actr2, Actr3, Actr3b, Actr6, Acvr1, Acvr1b, Acvr2a, Acvr2b, Acvrl1, Acy1, Ada, Adam10, Adam11, Adam12, Adam15, Adam17, Adam19, Adam22, Adam28, Adam9, Adamts1, Adamts10, Adamts12,
Adamts17, Adamts20, Adamts3, Adamts6, Adamts7, Adamts8, Adamts9, Adamtsl1, Adamtsl2, Adamtsl3, Adamtsl4, Adamtsl5, Adap1, Adar, Adarb1, Adat1, Adat2, Adat3, Adck2, Adck5, Adcy10, Adcy4, Adcy6, Adcy9, Adcyap1r1,
Add1, Add3, Adgb, Adgra1, Adgra2, Adgra3, Adgrb1, Adgrb2, Adgrb3, Adgre5, Adgrf5, Adgrg1, Adgrg5, Adgrl1, Adgrl2, Adgrl3, Adgrl4, Adh5, Adi1, Adipor1, Adipor2, Adk, Adnp, Adnp2, Ado,
Adora1, Adora2a, Adpgk, Adprh, Adprm, Adprs, Adra1a, Adra1b, Adrb1, Adrb2, Adrb3, Adrm1, Adsl, Adss2, Adtrp, Aebp1, Afap1, Afap1l1, Afap1l2, Afdn, Aff1, Aff4, Afg1l, Afg2a, Afg3l1,
Afg3l2, Afmid, Afp, Aftph, Aga, Agap1, Agap2, Agap3, Agbl4, Agbl5, Agfg1, Agfg2, Aggf1, Agk, Agl, Agmo, Ago1, Ago2, Ago3, Agpat1, Agpat2, Agpat3, Agpat4, Agpat5, Agrn,
Agtpbp1, Agtr1b, Agtrap, Ahctf1, Ahcy, Ahcyl1, Ahcyl2, Ahdc1, Ahi1, Ahnak2, Ahrr, Ahsa2, AI854703, Aicda, Aida, Aif1l, Aifm2, Aig1, Aim2, Aimp1, Aip, Aire, Airim, Ajap1, Ajuba,
Ak1, Ak3, Ak4, Ak6, Ak7, Ak9, Akain1, Akap1, Akap10, Akap11, Akap13, Akap5, Akap7, Akap8, Akap9, Akip1, Akirin1, Akirin2, Akna, Akr1a1, Akr1b1, Akr1b10, Akr1c19, Akt1, Akt1s1,
Akt2, Akt3, Aktip, Alad, Alas1, Alcam, Aldh16a1, Aldh18a1, Aldh1l2, Aldh2, Aldh3a2, Aldh4a1, Aldh5a1, Aldh6a1, Aldh7a1, Aldh9a1, Aldoa, Aldoc, Alg1, Alg10, Alg11, Alg12, Alg13, Alg14, Alg2,
Alg3, Alg6, Alg8, Alg9, Alkbh1, Alkbh2, Alkbh3, Alkbh4, Alkbh5, Alkbh6, Alkbh7, Alkbh8, Aloxe3, Alpk3, Alpl, Als2, Als2cl, Alyref, Alyref2, Amacr, Ambra1, Amd1, Amdhd1, Amdhd2, Amer3,
Amfr, Amigo1, Amigo2, Amigo3, Ammecr1l, Amn1, Amot, Amotl1, Amotl2, Ampd2, Ampd3, Amtn, Amz1, Amz2, Anapc1, Anapc10, Anapc11, Anapc13, Anapc15, Anapc16, Anapc2, Anapc4, Anapc5, Anapc7, Ang,
Angel1, Angel2, Angpt2, Angptl2, Angptl4, Angptl8, Ank, Ank2, Ankef1, Ankfy1, Ankhd1, Ankib1, Ankle1, Ankle2, Ankra2, Ankrd1, Ankrd10, Ankrd12, Ankrd13a, Ankrd13c, Ankrd16, Ankrd17, Ankrd2, Ankrd22, Ankrd23,
Ankrd24, Ankrd26, Ankrd27, Ankrd28, Ankrd29, Ankrd33b, Ankrd34a, Ankrd35, Ankrd37, Ankrd39, Ankrd40, Ankrd44, Ankrd46, Ankrd50, Ankrd54, Ankrd55, Ankrd6, Ankrd60, Ankrd9, Anks1, Anks1b, Anks3, Anks4b, Anln, Ano1,
Ano10, Ano3, Ano4, Ano6, Ano8, Anp32a, Anp32b, Anp32e, Anpep, Antkmt, Antxr1, Anxa11, Anxa2, Anxa2r2, Anxa3, Anxa5, Anxa6, Anxa7, Aox1, Ap1ar, Ap1b1, Ap1g1, Ap1g2, Ap1m1, Ap1s1,
Ap1s3, Ap2a1, Ap2a2, Ap2b1, Ap2m1, Ap2s1, Ap3b1, Ap3b2, Ap3d1, Ap3m1, Ap3m2, Ap3s1, Ap3s2, Ap4b1, Ap4e1, Ap4m1, Ap5b1, Ap5m1, Ap5s1, Ap5z1, Apaf1, Apba1, Apba3, Apbb2, Apbb3,
Apc, Apc2, Apcdd1, Apeh, Apela, Aph1b, Aph1c, Api5, Apip, Aplf, Aplnr, Aplp1, Aplp2, Apmap, Apobec1, Apobec3, Apoe, Apol10b, Apol6, Apold1, Apoo, Apool, App, Appbp2, Appl1,
Appl2, Aprt, Aptx, Aqp1, Aqp11, Aqp3, Aqp7, Aqr, Arap1, Arap2, Arap3, Arb2a, Arc, Arcn1, Arel1, Arf1, Arf3, Arf4, Arf6, Arfgap1, Arfgap2, Arfgap3, Arfgef1, Arfgef2, Arfgef3,
Arfip1, Arfip2, Arfrp1, Arglu1, Arhgap1, Arhgap10, Arhgap11a, Arhgap12, Arhgap15, Arhgap17, Arhgap18, Arhgap19, Arhgap21, Arhgap22, Arhgap23, Arhgap24, Arhgap25, Arhgap26, Arhgap27, Arhgap28, Arhgap29, Arhgap31, Arhgap32, Arhgap33, Arhgap35,
Arhgap39, Arhgap42, Arhgap44, Arhgap45, Arhgap6, Arhgdia, Arhgdig, Arhgef1, Arhgef10, Arhgef10l, Arhgef11, Arhgef12, Arhgef16, Arhgef17, Arhgef19, Arhgef2, Arhgef26, Arhgef28, Arhgef3, Arhgef4, Arhgef40, Arhgef5, Arhgef7, Arid1a, Arid1b,
Arid2, Arid3a, Arid3b, Arid3c, Arid4a, Arid4b, Arid5a, Arih1, Arih2, Ark2c, Ark2n, Arl1, Arl13b, Arl14ep, Arl15, Arl16, Arl2, Arl2bp, Arl3, Arl4a, Arl4c, Arl4d, Arl5a, Arl5b, Arl6ip1,
Arl6ip4, Arl6ip5, Arl6ip6, Arl8a, Arl8b, Armc1, Armc10, Armc2, Armc5, Armc6, Armc7, Armc8, Armc9, Armcx1, Armcx4, Armcx5, Armh3, Arnt, Arpc1a, Arpc1b, Arpc2, Arpc3, Arpc4, Arpc5, Arpc5l,
Arpp19, Arrb1, Arrb2, Arrdc1, Arrdc2, Arrdc3, Arsa, Arsb, Arsg, Arsk, Art2b, Art4, Art5, Artn, Arv1, Arvcf, Asah1, Asap1, Asap3, Asb1, Asb13, Asb15, Asb16, Asb3, Asb4,
Asb6, Asb7, Asb8, Ascc1, Ascc2, Ascc3, Ascl4, Asf1a, Asf1b, Ash1l, Ash2l, Asic3, Asl, Asns, Asnsd1, Aspg, Asph, Aspscr1, Asrgl1, Ass1, Aste1, Astl, Asxl1, Asxl2, Asxl3,
Atad2, Atad2b, Atad3a, Atad5, Ate1, Atf1, Atf2, Atf3, Atf4, Atf5, Atf6, Atf6b, Atf7, Atf7ip, Atg10, Atg101, Atg12, Atg13, Atg14, Atg16l1, Atg16l2, Atg2a, Atg2b, Atg3, Atg4a,
Atg4b, Atg4c, Atg4d, Atg5, Atg7, Atic, Atl1, Atl2, Atl3, Atm, Atmin, Atn1, Atoh1, Atosa, Atosb, Atox1, Atp10a, Atp10d, Atp11a, Atp11b, Atp11c, Atp12a, Atp13a1, Atp13a2, Atp13a3,
Atp1a1, Atp1a2, Atp1b1, Atp1b2, Atp1b3, Atp23, Atp2a2, Atp2b1, Atp2b2, Atp2b4, Atp2c1, Atp2c2, Atp5f1a, Atp5f1b, Atp5f1c, Atp5f1d, Atp5f1e, Atp5if1, Atp5mc2, Atp5mc3, Atp5me, Atp5mg, Atp5mj, Atp5mk, Atp5pd,
Atp5pf, Atp5po, Atp6v0a1, Atp6v0a4, Atp6v0b, Atp6v0c, Atp6v0d1, Atp6v0d2, Atp6v0e, Atp6v1a, Atp6v1b2, Atp6v1c1, Atp6v1d, Atp6v1e1, Atp6v1f, Atp6v1g1, Atp6v1g2, Atp6v1h, Atp7a, Atp7b, Atp8a1, Atp8b2, Atp8b3, Atp8b5, Atp9a,
Atp9b, Atpaf1, Atpaf2, Atpsckmt, Atr, Atraid, Atrip, Atrn, Atrnl1, Atrx, Atxn1, Atxn10, Atxn1l, Atxn2, Atxn2l, Atxn3, Atxn7, Atxn7l1, Atxn7l2, Atxn7l3, Atxn7l3b, AU018091, AU040320, Auh, Aunip,
Aup1, Aurka, Aurkaip1, Aurkb, Auts2, Aven, Avl9, Avpi1, AW146154, AW554918, Axdnd1, Axin1, Axin2, Axl, Azi2, Azin1, Azin2, B230307C23Rik, B2m, B3galnt1, B3galnt2, B3galt1, B3galt4, B3galt5, B3galt6,
B3gat1, B3gat3, B3glct, B3gnt2, B3gnt3, B3gnt8, B4galnt2, B4galt1, B4galt5, B4galt6, B4galt7, B4gat1, B9d1, B9d2, Babam1, Babam2, Bacc1, Bace1, Bach1, Bach2, Bad, Bag1, Bag2, Bag3, Bag4,
Bag5, Bag6, Bahcc1, Bahd1, Baiap2, Baiap2l1, Baiap2l2, Baiap3, Bak1, Bambi, Banf1, Bank1, Banp, Bap1, Barx2, Basp1, Baz1a, Baz1b, Baz2a, Baz2b, BB014433, Bbc3, Bbip1, Bbof1, Bbs1,
Bbs10, Bbs5, Bbs7, Bbs9, Bbx, BC024978, BC025920, BC034090, BC049762, BC051019, BC106179, Bcam, Bcan, Bcap31, Bcar1, Bcar3, Bcas3, Bcat1, Bcat2, Bccip, Bcdin3d, Bche, Bckdha, Bckdhb, Bckdk,
Bcl10, Bcl11a, Bcl11b, Bcl2, Bcl2l1, Bcl2l11, Bcl2l12, Bcl2l13, Bcl2l2, Bcl3, Bcl6, Bcl6b, Bcl7a, Bcl7b, Bcl7c, Bcl9, Bcl9l, Bclaf1, Bclaf3, Bcor, Bcorl1, Bcs1l, Bdh1, Bdnf, Bdp1,
Becn1, Bend4, Bend5, Bend6, Bend7, Best1, Bet1, Bet1l, Bfar, Bhlhb9, Bhlhe40, Bhlhe41, Bicd1, Bicd2, Bicdl1, Bicdl2, Bid, Bin1, Bin3, Birc2, Birc3, Birc5, Birc6, Bivm, Blcap,
Blm, Blmh, Bloc1s1, Bloc1s2, Bloc1s3, Bloc1s4, Bloc1s5, Bloc1s6, Bltp1, Bltp3a, Bltp3b, Blvra, Blvrb, Blzf1, Bmal1, Bmf, Bmi1, Bmp1, Bmp2k, Bmp6, Bmp8a, Bmpr1a, Bmpr1b, Bmpr2, Bms1,
Bmyc, Bnip2, Bnip3, Bnip3l, Boc, Bod1, Bod1l, Bola1, Bola2, Bola3, Boll, Bop1, Bora, Borcs5, Borcs6, Borcs7, Borcs8, Bpifc, Bpnt1, Bpnt2, Bptf, Braf, Brap, Brat1, Brca1,
Brca2, Brcc3, Brd1, Brd10, Brd2, Brd3, Brd4, Brd7, Brd8, Brd9, Brf1, Brf2, Bri3, Bri3bp, Brinp2, Brip1, Brix1, Brms1, Brms1l, Brox, Brpf1, Brpf3, Brsk1, Brsk2, Brwd1,
Brwd3, Bsdc1, Bsg, Bspry, Bst1, Bst2, Bsx, Btaf1, Btbd10, Btbd17, Btbd19, Btbd2, Btbd3, Btbd6, Btbd7, Btbd8, Btbd9, Btc, Btd, Btf3l4, Btg1, Btg2, Btg3, Btla, Btrc,
Bub1b, Bub3, Bud23, Bud31, Bysl, Bzw1, C1d, C1galt1, C1qbp, C1ql1, C1ql4, C1qtnf3, C1qtnf5, C2cd2, C2cd2l, C2cd3, C2cd4c, C2cd5, C7, C8g, Ca10, Ca11, Ca13, Ca14, Ca2,
Ca3, Ca4, Ca5b, Ca7, Caap1, Cab39, Cab39l, Cabin1, Cables2, Cabp1, Cacfd1, Cachd1, Cacna1a, Cacna1b, Cacna1c, Cacna1d, Cacna1g, Cacna1h, Cacna1s, Cacna2d2, Cacnb1, Cacnb3, Cacnb4, Cacng2, Cacng3,
Cacng6, Cactin, Cacul1, Cacybp, Cad, Cadm1, Cadm4, Cadps2, Cage1, Calca, Calcrl, Cald1, Calhm2, Calhm5, Calm1, Calm2, Calm3, Calr, Calr4, Calu, Camk1, Camk1d, Camk1g, Camk2b, Camk2d,
Camk2g, Camk2n1, Camkk1, Camkk2, Camkmt, Camsap1, Camsap2, Camta1, Camta2, Cand1, Cant1, Canx, Cap1, Cap2, Capn1, Capn10, Capn15, Capn2, Capn3, Capn5, Capn7, Capns1, Caprin1, Caprin2, Caps2,
Capza1, Capza2, Capzb, Card10, Card19, Card6, Carf, Carinh, Carm1, Carnmt1, Cars1, Cars2, Cartpt, Casc3, Casd1, Cask, Caskin1, Caskin2, Casp2, Casp3, Casp8ap2, Casp9, Casr, Cass4, Castor1,
Casz1, Cat, Catip, Catsper2, Catspere2, Catsperg1, Cav1, Cav2, Cavin1, Cbarp, Cbfa2t2, Cbfa2t3, Cbfb, Cbl, Cblb, Cblc, Cbll1, Cbln1, Cbln3, Cbr1, Cbr3, Cbr4, Cbs, Cbx1, Cbx2,
Cbx4, Cbx5, Cbx6, Cbx7, Cbx8, Cby1, Cc2d1b, Ccar1, Ccar2, Ccdc102a, Ccdc107, Ccdc112, Ccdc12, Ccdc122, Ccdc124, Ccdc126, Ccdc127, Ccdc134, Ccdc136, Ccdc137, Ccdc14, Ccdc148, Ccdc15, Ccdc150, Ccdc157,
Ccdc163, Ccdc167, Ccdc17, Ccdc171, Ccdc174, Ccdc18, Ccdc181, Ccdc184, Ccdc186, Ccdc191, Ccdc22, Ccdc25, Ccdc3, Ccdc30, Ccdc34, Ccdc38, Ccdc40, Ccdc47, Ccdc50, Ccdc51, Ccdc57, Ccdc59, Ccdc6, Ccdc62, Ccdc66,
Ccdc71, Ccdc73, Ccdc74a, Ccdc77, Ccdc80, Ccdc82, Ccdc85a, Ccdc85b, Ccdc85c, Ccdc86, Ccdc88a, Ccdc88c, Ccdc89, Ccdc9, Ccdc92, Ccdc92b, Ccdc97, Ccdc9b, Cchcr1, Ccin, Cckbr, Ccl2, Ccl20, Ccl25, Ccm2,
Ccm2l, Ccn1, Ccn2, Ccn3, Ccn4, Ccna1, Ccna2, Ccnb2, Ccnc, Ccnd2, Ccnd3, Ccndbp1, Ccne1, Ccne2, Ccnf, Ccng1, Ccng2, Ccnh, Ccni, Ccnj, Ccnjl, Ccnk, Ccnl1, Ccnl2, Ccno,
Ccnq, Ccnt1, Ccnt2, Ccny, Ccnyl1, Ccp110, Ccpg1, Ccsap, Ccser2, Cct2, Cct3, Cct4, Cct5, Cct6b, Cct7, Cct8, Ccz1, Cd151, Cd164, Cd164l2, Cd1d1, Cd2, Cd24a, Cd274, Cd28,
Cd2ap, Cd2bp2, Cd320, Cd34, Cd37, Cd38, Cd3g, Cd40, Cd46, Cd47, Cd53, Cd55, Cd59a, Cd63, Cd74, Cd81, Cd83, Cd93, Cd99l2, Cda, Cdadc1, Cdan1, Cdc123, Cdc14a, Cdc14b,
Cdc16, Cdc20, Cdc20b, Cdc25a, Cdc25b, Cdc26, Cdc27, Cdc34, Cdc37, Cdc37l1, Cdc42, Cdc42bpa, Cdc42bpb, Cdc42bpg, Cdc42ep1, Cdc42ep2, Cdc42ep3, Cdc42ep4, Cdc42ep5, Cdc42se1, Cdc42se2, Cdc45, Cdc50a, Cdc6, Cdc73,
Cdca2, Cdca4, Cdca5, Cdca7, Cdca7l, Cdca8, Cdh1, Cdh10, Cdh13, Cdh2, Cdh22, Cdh24, Cdh3, Cdh4, Cdh5, Cdh6, Cdhr1, Cdin1, Cdipt, Cdiptos, Cdk1, Cdk10, Cdk11b, Cdk12, Cdk13,
Cdk15, Cdk17, Cdk19, Cdk2, Cdk20, Cdk2ap1, Cdk4, Cdk5, Cdk5r1, Cdk5r2, Cdk5rap1, Cdk5rap2, Cdk5rap3, Cdk6, Cdk7, Cdk8, Cdk9, Cdkal1, Cdkl2, Cdkl3, Cdkl5, Cdkn1a, Cdkn1b, Cdkn1c, Cdkn2a,
Cdkn2aip, Cdkn2b, Cdkn2d, Cdnf, Cdon, Cdpf1, Cdr2, Cdr2l, Cds1, Cds2, Cdt1, Cdv3, Cdx1, Cdx2, Cdyl, Cebpa, Cebpb, Cebpd, Cebpz, Cebpzos, Cecr2, Celf1, Celf2, Celf4, Celf5,
Celf6, Celsr1, Celsr2, Celsr3, Cemip, Cemip2, Cenatac, Cend1, Cenpa, Cenpb, Cenpc1, Cenpe, Cenpf, Cenpi, Cenpk, Cenpl, Cenpm, Cenpn, Cenpo, Cenpp, Cenps, Cenpu, Cenpw, Cenpx, Cep104,
Cep112, Cep120, Cep126, Cep128, Cep131, Cep135, Cep152, Cep162, Cep164, Cep170, Cep170b, Cep19, Cep250, Cep290, Cep295, Cep350, Cep41, Cep44, Cep55, Cep57l1, Cep63, Cep68, Cep72, Cep76, Cep78,
Cep83, Cep85, Cep89, Cep95, Cept1, Cercam, Cerkl, Cers1, Cers2, Cers5, Cert1, Ces1d, Cetn4, Cfap119, Cfap126, Cfap157, Cfap184, Cfap20, Cfap20dc, Cfap251, Cfap263, Cfap298, Cfap299, Cfap300, Cfap36,
Cfap410, Cfap44, Cfap45, Cfap46, Cfap52, Cfap53, Cfap54, Cfap58, Cfap61, Cfap74, Cfap77, Cfap91, Cfap97, Cfap97d1, Cfdp1, Cfi, Cfl1, Cfl2, Cflar, Cggbp1, Cgn, Cgnl1, Cgref1, Cgrrf1, Chac2,
Chad, Chadl, Chaf1a, Chaf1b, Champ1, Chchd1, Chchd2, Chchd2l2, Chchd3, Chchd4, Chchd5, Chchd6, Chchd7, Chd1, Chd1l, Chd2, Chd3, Chd6, Chd7, Chd8, Chd9, Chdh, Chek1, Cherp, Chfr,
Chic2, Chid1, Chka, Chkb, Chmp1a, Chmp1b2, Chmp2a, Chmp2b, Chmp3, Chmp4b, Chmp4c, Chmp5, Chmp6, Chmp7, Chn1, Chn2, Chordc1, Chp1, Chpf, Chpf2, Chpt1, Chrm3, Chrna4, Chrna7, Chst10,
Chst11, Chst12, Chst14, Chst15, Chst2, Chst5, Chst8, Chsy1, Chsy3, Chtf8, Chtop, Chuk, Ciao1, Ciao2a, Ciao2b, Ciao3, Ciapin1, Ciart, Cib1, Cib2, Cib4, Cibar1, Cic, Cilk1, Cilp2,
Cimap1d, Cimip3, Cinp, Cip2a, Cipc, Cirbp, Cirsr, Cisd1, Cisd2, Cisd3, Cish, Cit, Cited2, Ciz1, Ckap2l, Ckap4, Ckap5, Cklf, Cks1b, Cks2, Clasp1, Clasrp, Clba1, Clcc1, Clcf1,
Clcn2, Clcn3, Clcn4, Clcn5, Clcn6, Clcn7, Clcnka, Cldn12, Cldn15, Cldn3, Cldn4, Cldn5, Cldn7, Cldnd1, Clec12a, Clec14a, Clec16a, Clec2d, Clec2g, Clec2l, Clgn, Clhc1, Clic1, Clic4, Clic5,
Clint1, Clip1, Clip2, Clip3, Clk1, Clk2, Clk3, Clk4, Cln5, Cln6, Cln8, Clns1a, Clock, Clp1, Clpb, Clpp, Clptm1, Clptm1l, Clpx, Clspn, Clstn1, Cltb, Cltc, Clu, Cluh,
Clvs1, Clvs2, Clybl, Cmas, Cmbl, Cmc1, Cmc2, Cmc4, Cmip, Cmklr1, Cmpk1, Cmpk2, Cmss1, Cmtm4, Cmtm6, Cmtm7, Cmtr1, Cmtr2, CN725425, Cnbd2, Cnbp, Cndp2, Cnep1r1, Cnga3, Cngb1,
Cnih1, Cnih2, Cnih4, Cnksr3, Cnn2, Cnn3, Cnnm1, Cnnm2, Cnnm3, Cnnm4, Cnot1, Cnot10, Cnot11, Cnot12, Cnot2, Cnot3, Cnot4, Cnot6, Cnot6l, Cnot7, Cnot8, Cnot9, Cnp, Cnppd1, Cnpy1,
Cnpy2, Cnpy3, Cnpy4, Cnr1, Cnr2, Cnst, Cntd1, Cntfr, Cntln, Cntn2, Cntnap1, Cntnap5a, Cntnap5b, Cntnap5c, Cntrl, Cntrob, Coa3, Coa4, Coa5, Coa6, Coa7, Coa8, Coasy, Cobl, Cobll1,
Coch, Cog1, Cog2, Cog3, Cog4, Cog5, Cog6, Cog7, Cog8, Coil, Col13a1, Col15a1, Col16a1, Col22a1, Col23a1, Col27a1, Col28a1, Col2a1, Col4a1, Col4a2, Col5a1, Col5a3, Col6a2, Col8a1, Col8a2,
Col9a3, Colgalt1, Colgalt2, Commd1, Commd10, Commd1b, Commd2, Commd3, Commd4, Commd5, Commd6, Commd7, Commd9, Comt, Comtd1, Cop1, Copa, Copb1, Copb2, Cope, Copg1, Copg2, Coprs, Cops2, Cops4,
Cops5, Cops6, Cops7a, Cops7b, Cops8, Cops9, Copz1, Copz2, Coq10b, Coq2, Coq3, Coq4, Coq5, Coq6, Coq8a, Coq8b, Coq9, Coro1a, Coro1b, Coro1c, Coro2a, Coro6, Coro7, Cotl1, Cox14,
Cox15, Cox16, Cox17, Cox18, Cox19, Cox20, Cox4i1, Cox5a, Cox5b, Cox5b-ps, Cox6b1, Cox6b2, Cox6c, Cox7a1, Cox7a2, Cox7a2l, Cox7c, Cox8a, Coxfa4, Cp, Cpap, Cpd, Cpe, Cpeb1, Cpeb2,
Cpeb3, Cped1, Cplane1, Cplx3, Cpm, Cpne1, Cpne8, Cpped1, Cpq, Cpsf1, Cpsf2, Cpsf3, Cpsf4, Cpsf4l, Cpsf6, Cpsf7, Cpt1a, Cpt1b, Cpt2, Cptp, Cpxm1, Cpxm2, Cpz, Cr2, Cracr2a,
Cracr2b, Cradd, Cramp1, Crat, Crb3, Crbn, Crcp, Crct1, Creb1, Creb3, Creb3l1, Creb3l2, Creb3l4, Creb5, Crebl2, Crebrf, Crebzf, Creld1, Creld2, Crem, Crhr1, Crim1, Crip2, Cript, Cripto,
Crispld2, Crk, Crkl, Crlf2, Crlf3, Crls1, Crmp1, Crnkl1, Crocc, Crot, Crtac1, Crtap, Crtc1, Crtc2, Crtc3, Cry1, Cry2, Cryab, Cryba4, Crybg1, Crybg2, Crygn, Cryl1, Cryz, Cryzl1,
Cryzl2, Cs, Csde1, Cse1l, Csf1, Csf2rb, Csf3r, Csgalnact1, Csgalnact2, Csk, Csnk1a1, Csnk1d, Csnk1e, Csnk1g1, Csnk1g2, Csnk1g3, Csnk2a1, Csnk2a2, Csnk2b, Cspg4, Cspg5, Cspp1, Csrnp1, Csrnp2, Csrnp3,
Csrp1, Csrp2, Cst3, Cstad, Cstf1, Cstf2, Cstf2t, Cstf3, Ctbp1, Ctbp2, Ctbs, Ctc1, Ctcf, Ctdnep1, Ctdp1, Ctdsp1, Ctdsp2, Ctdspl, Ctdspl2, Ctf1, Cth, Cthrc1, Ctif, Ctla2a, Ctla2b,
Ctnna1, Ctnna2, Ctnna3, Ctnnb1, Ctnnbip1, Ctnnbl1, Ctnnd1, Ctnnd2, Ctr9, Ctsa, Ctsb, Ctsc, Ctsd, Ctsh, Ctsl, Ctsw, Cttn, Cttnbp2, Cttnbp2nl, Ctu1, Ctu2, Ctxn1, Ctxn2, Cuedc1, Cuedc2,
Cul1, Cul2, Cul3, Cul4a, Cul4b, Cul5, Cul7, Cul9, Cuta, Cutc, Cux1, Cwc15, Cwc25, Cwc27, Cwf19l2, Cx3cl1, Cxadr, Cxcl11, Cxcl16, Cxcl17, Cxcl5, Cxcr3, Cxcr4, Cxxc1, Cxxc4,
Cxxc5, Cyb561, Cyb561a3, Cyb561d1, Cyb561d2, Cyb5b, Cyb5d1, Cyb5d2, Cyb5r1, Cyb5r2, Cyb5r4, Cyba, Cybc1, Cyc1, Cycs, Cyfip1, Cyfip2, Cyhr1, Cyld, Cyp1a1, Cyp1b1, Cyp20a1, Cyp26a1, Cyp27a1, Cyp2j9,
Cyp2u1, Cyp39a1, Cyp46a1, Cyp4b1, Cyp4f13, Cyp4f15, Cyp4f16, Cyp4f17, Cyp4x1, Cyp51, Cyren, Cyria, Cyrib, Cys1, Cysrt1, Cystm1, Cyth1, Cyth3, Cyyr1, Czib, D130043K22Rik, D130052B06Rik, D16Ertd472e, D17H6S53E, D330020A13Rik,
D3Ertd751e, D430019H16Rik, D5Ertd579e, D630045J12Rik, D8Ertd738e, D930048N14Rik, Daam1, Daam2, Dab1, Dab2, Dab2ip, Dact1, Dact3, Dad1, Dagla, Dalrd3, Dand5, Dap, Dap3, Dapk1, Dapk2, Dapk3, Dapp1, Dars2, Daxx,
Dazap1, Dbf4, Dbi, Dbil5, Dbn1, Dbnl, Dbp, Dbr1, Dcaf1, Dcaf10, Dcaf11, Dcaf12, Dcaf13, Dcaf17, Dcaf4, Dcaf5, Dcaf6, Dcaf7, Dcaf8, Dcakd, Dcbld2, Dcc, Dcdc2a, Dcdc2b, Dchs1,
Dchs2, Dck, Dclk1, Dclk2, Dclk3, Dclre1a, Dclre1b, Dcp1a, Dcp1b, Dcp2, Dcph1, Dcps, Dcst1, Dctd, Dctn1, Dctn2, Dctn4, Dctn5, Dctn6, Dctpp1, Dcun1d1, Dcun1d3, Dcun1d4, Dcun1d5, Dcxr,
Dda1, Ddah2, Ddb2, Ddc, Ddhd1, Ddhd2, Ddi2, Ddias, Ddit3, Ddit4, Ddost, Ddr1, Ddrgk1, Ddt, Ddx1, Ddx10, Ddx17, Ddx18, Ddx19a, Ddx20, Ddx23, Ddx24, Ddx25, Ddx27, Ddx31,
Ddx39a, Ddx39b, Ddx41, Ddx42, Ddx43, Ddx46, Ddx47, Ddx49, Ddx50, Ddx51, Ddx52, Ddx54, Ddx55, Ddx56, Ddx6, Deaf1, Decr1, Dedd, Def6, Def8, Defb1, Defb42, Degs1, Dek, Dele1,
Dennd10, Dennd1a, Dennd1b, Dennd2a, Dennd2b, Dennd2c, Dennd2d, Dennd3, Dennd4a, Dennd4b, Dennd4c, Dennd5a, Dennd5b, Dennd6a, Dennd6b, Denr, Depdc1a, Depdc1b, Depdc5, Depdc7, Depp1, Deptor, Derl1, Derl2, Derpc,
Des, Desi1, Desi2, Det1, Dexi, Dffa, Dffb, Dgat1, Dgat2, Dgcr2, Dgcr6, Dgcr8, Dgkd, Dgke, Dgkh, Dgkq, Dgkz, Dglucy, Dguok, Dhcr7, Dhfr, Dhodh, Dhrs1, Dhrs13, Dhrs3,
Dhrs4, Dhrs7, Dhrs7b, Dhrs9, Dhx15, Dhx16, Dhx29, Dhx30, Dhx32, Dhx33, Dhx34, Dhx35, Dhx36, Dhx37, Dhx38, Dhx40, Dhx57, Dhx58, Dhx8, Dhx9, Diaph1, Diaph2, Dicer1, Dido1, Dip2a,
Dip2b, Dipk1a, Dipk1b, Dipk1c, Dipk2a, Dipk2b, Dis3, Dis3l, Dis3l2, Disc1, Disp1, Disp2, Disp3, Dixdc1, Dkk1, Dkk3, Dlat, Dlc1, Dld, Dlec1, Dlg1, Dlg3, Dlg4, Dlg5, Dlgap1,
Dlgap3, Dlgap4, Dlk2, Dll1, Dll3, Dll4, Dlst, Dlx1, Dlx2, Dlx4, Dmac1, Dmac2, Dmap1, Dmbx1, Dmc1, Dmd, Dmpk, Dmrt1, Dmtf1, Dmtn, Dmwd, Dmxl1, Dna2, Dnaaf1, Dnaaf19,
Dnaaf4, Dnaaf5, Dnah14, Dnah17, Dnah3, Dnah6, Dnah9, Dnai1, Dnai2, Dnai4, Dnai7, Dnaja1, Dnaja2, Dnaja3, Dnaja4, Dnajb1, Dnajb11, Dnajb12, Dnajb14, Dnajb3, Dnajb4, Dnajb5, Dnajb6, Dnajb9, Dnajc1,
Dnajc10, Dnajc11, Dnajc12, Dnajc13, Dnajc14, Dnajc15, Dnajc16, Dnajc17, Dnajc19, Dnajc2, Dnajc21, Dnajc22, Dnajc24, Dnajc27, Dnajc28, Dnajc3, Dnajc30, Dnajc4, Dnajc5, Dnajc7, Dnajc8, Dnajc9, Dnal1, Dnal4, Dnali1,
Dnase1l1, Dnase2a, Dner, Dnhd1, Dnlz, Dnm1, Dnm2, Dnmt1, Dnmt3a, Dnmt3b, Dnmt3l, Dnpep, Dnph1, Dnttip1, Dnttip2, Doc2b, Dock1, Dock11, Dock4, Dock5, Dock6, Dock7, Dock8, Dock9, Dohh,
Dok1, Dok2, Dok4, Dok5, Dok6, Dok7, Dolk, Donson, Dop1a, Dop1b, Dot1l, Dpagt1, Dpf1, Dpf2, Dpf3, Dph1, Dph3, Dph5, Dph6, Dph7, Dpm1, Dpm2, Dpp10, Dpp3, Dpp7,
Dpp8, Dpp9, Dppa2, Dppa5a, Dpy19l1, Dpy19l3, Dpy19l4, Dpy30, Dpyd, Dpysl2, Dpysl3, Dpysl5, Dram1, Dram2, Drap1, Draxin, Drc10, Drc11, Drc2, Drc8, Drg1, Drg2, Drosha, Dsc2, Dscaml1,
Dsel, Dsg2, Dsg4, Dsp, Dst, Dstn, Dstyk, Dtd1, Dtl, Dtna, Dtnb, Dtwd1, Dtx1, Dtx2, Dtx3, Dtx3l, Dtymk, Duox2, Duoxa2, Dus1l, Dus2, Dus4l, Dusp1, Dusp10, Dusp11,
Dusp12, Dusp13, Dusp15, Dusp16, Dusp19, Dusp2, Dusp22, Dusp23, Dusp28, Dusp3, Dusp4, Dusp5, Dusp6, Dusp7, Dusp8, Dusp9, Dut, Dux, Dvl1, Dvl2, Dvl3, Dxo, Dym, Dync1h1, Dync1i2,
Dync1li1, Dync1li2, Dync2h1, Dync2i1, Dynll1, Dynll2, Dynlt1, Dynlt2b, Dynlt4, Dyrk1a, Dyrk1b, Dyrk2, Dyrk3, Dysf, Dzank1, Dzip1l, Dzip3, E030025P04Rik, E030030I06Rik, E130116L18Rik, E230025N22Rik, E2f1, E2f2, E2f3, E2f4,
E2f5, E2f6, E2f7, E2f8, E4f1, Eaf2, Eapp, Ears2, Ebag9, Ebf4, Ebi3, Ebpl, Ecd, Ece1, Ece2, Ecel1, Ech1, Echdc1, Echdc3, Echs1, Eci1, Eci2, Ecpas, Ecrg4, Ecscr,
Ecsit, Eda, Edc3, Edc4, Eddm13, Edem1, Edem2, Edf1, Edn1, Edn2, Ednrb, Edrf1, Eea1, Eed, Eef1a1, Eef1akmt1, Eef1akmt2, Eef1akmt3, Eef1akmt4, Eef1b2, Eef1e1, Eef1g, Eef2, Eef2k, Eef2kmt,
Eefsec, Eeig1, Eeig2, Eepd1, Efcab11, Efcab14, Efcab7, Efcab9, Efemp2, Efhb, Efhc1, Efhd1, Efhd2, Efl1, Efna1, Efna3, Efnb1, Efnb2, Efnb3, Efr3a, Efr3b, Eftud2, Egfl7, Egflam, Egfr,
Egln1, Egln2, Egr1, Egr2, Egr3, Ehbp1, Ehbp1l1, Ehd1, Ehd2, Ehd3, Ehd4, Ehf, Ehmt1, Eid2, Eid2b, Eif1, Eif1a, Eif1ad, Eif1ax, Eif1b, Eif2a, Eif2ak1, Eif2ak3, Eif2ak4, Eif2b1,
Eif2b2, Eif2b3, Eif2b4, Eif2b5, Eif2d, Eif2s1, Eif2s2, Eif2s3x, Eif3b, Eif3c, Eif3d, Eif3e, Eif3f, Eif3g, Eif3h, Eif3i, Eif3j1, Eif3k, Eif3l, Eif3m, Eif4a1, Eif4a2, Eif4a3, Eif4b, Eif4e,
Eif4e1b, Eif4e2, Eif4e3, Eif4ebp1, Eif4ebp2, Eif4enif1, Eif4g1, Eif4g2, Eif4g3, Eif4h, Eif5, Eif5a, Eif5a2, Eif5b, Elac1, Elac2, Elapor1, Elapor2, Elavl1, Elavl2, Elavl4, Elf1, Elf2, Elf3, Elf4,
Elf5, Elk1, Elk3, Elk4, Ell, Ell2, Elmo1, Elmo2, Elmo3, Elmod2, Elmod3, Eln, Eloa, Elob, Eloc, Elof1, Elovl1, Elovl2, Elovl6, Elovl7, Elp1, Elp2, Elp3, Elp4, Elp5,
Elp6, Emb, Emc1, Emc10, Emc2, Emc3, Emc4, Emc6, Emc7, Emc8, Emd, Eme1, Eme2, Emg1, Emid1, Emilin1, Emilin3, Eml1, Eml2, Eml3, Eml4, Eml5, Eml6, Emp1, Emsy,
Emx2, En1, En2, Enah, Enc1, Endog, Endov, Eng, Engase, Enho, Enkd1, Enkur, Eno1, Enoph1, Enpp4, Entpd1, Entpd2, Entpd5, Entpd6, Entpd7, Entr1, Eny2, Eogt, Eomes, Ep300,
Ep400, Epas1, Epb41, Epb41l1, Epb41l2, Epb41l4a, Epb41l4b, Epb41l5, Epc2, Epcam, Epha1, Epha2, Epha3, Epha4, Epha6, Epha7, Ephb1, Ephb2, Ephb3, Ephb4, Ephb6, Ephx1, Epm2a, Epm2aip1, Epn1,
Epn2, Epn3, Epo, Eprs1, Eps15, Eps15l1, Eps8l1, Eps8l2, Eral1, Erap1, Erbb2, Erbb3, Erbin, Erc1, Erc2, Ercc1, Ercc2, Ercc3, Ercc4, Ercc5, Ercc6, Ercc6l, Ercc6l2, Ercc8, Erfe,
Erg28, Ergic1, Ergic2, Ergic3, Erh, Eri2, Eri3, Erich6b, Erlec1, Erlin1, Erlin2, Ermp1, Ern1, Ero1a, Ero1b, Erp29, Erp44, Errfi1, Esam, Esco1, Esco2, Esd, Esf1, Esp8, Espl1,
Espn, Esrp1, Esrp2, Esrra, Esrrb, Esrrg, Ess2, Esyt1, Esyt2, Etf1, Etfa, Etfb, Etfbkmt, Etfdh, Etfrf1, Etl4, Etnk1, Ets1, Ets2, Etv1, Etv3, Etv4, Etv5, Etv6, Eva1b,
Eva1c, Evc, Evc2, Evi5, Evi5l, Evl, Ewsr1, Exd1, Exd2, Exo1, Exo5, Exoc1, Exoc2, Exoc3, Exoc3l, Exoc5, Exoc6, Exoc6b, Exoc7, Exog, Exosc1, Exosc10, Exosc2, Exosc3, Exosc4,
Exosc5, Exosc7, Exosc9, Exph5, Ext1, Extl2, Extl3, Eya2, Eya3, Eya4, Ezh1, Ezr, F2r, F2rl1, F3, F8a, Faap100, Faap20, Faap24, Fabp3, Fabp5, Fabp7, Fadd, Fads1, Fads2,
Fads3, Faf1, Faf2, Fahd1, Faim, Fam107a, Fam107b, Fam110a, Fam110c, Fam110d, Fam111a, Fam114a2, Fam117a, Fam117b, Fam120a, Fam120b, Fam124a, Fam124b, Fam131a, Fam133b, Fam135a, Fam13a, Fam13b, Fam149b, Fam151b,
Fam161a, Fam161b, Fam162a, Fam163b, Fam167a, Fam168a, Fam168b, Fam169a, Fam171a1, Fam171a2, Fam171b, Fam174a, Fam174b, Fam178b, Fam181b, Fam187b, Fam193a, Fam193b, Fam199x, Fam204a, Fam20b, Fam20c, Fam216a, Fam219a, Fam219b,
Fam220a, Fam221b, Fam222a, Fam222b, Fam227a, Fam227b, Fam229a, Fam229b, Fam234a, Fam241a, Fam241b, Fam32a, Fam3c, Fam43a, Fam50a, Fam53a, Fam53b, Fam53c, Fam72a, Fam76a, Fam78a, Fam78b, Fam81a, Fam89b, Fam8a1,
Fam90a1b, Fam91a1, Fam98a, Fam98b, Fam98c, Fancb, Fancc, Fancd2, Fance, Fanci, Fancl, Fancm, Fank1, Far1, Farp1, Farp2, Farsa, Farsb, Fas, Fasn, Fastk, Fastkd1, Fastkd2, Fastkd3, Fastkd5,
Fat1, Fau, Fbf1, Fbh1, Fbl, Fblim1, Fbll1, Fbln1, Fbln5, Fbln7, Fbp1, Fbrsl1, Fbxl12, Fbxl13, Fbxl14, Fbxl15, Fbxl16, Fbxl17, Fbxl18, Fbxl19, Fbxl2, Fbxl20, Fbxl3, Fbxl4, Fbxl6,
Fbxl7, Fbxl8, Fbxl9, Fbxo10, Fbxo11, Fbxo15, Fbxo16, Fbxo2, Fbxo21, Fbxo22, Fbxo24, Fbxo25, Fbxo27, Fbxo28, Fbxo3, Fbxo30, Fbxo33, Fbxo34, Fbxo36, Fbxo38, Fbxo42, Fbxo43, Fbxo44, Fbxo45, Fbxo46,
Fbxo47, Fbxo48, Fbxo5, Fbxo6, Fbxo7, Fbxo8, Fbxo9, Fbxw10, Fbxw11, Fbxw2, Fbxw4, Fbxw5, Fbxw7, Fbxw8, Fbxw9, Fcf1, Fcgbp, Fcho1, Fcho2, Fchsd1, Fchsd2, Fcor, Fcsk, Fdft1, Fdps,
Fdx2, Fdxacb1, Fdxr, Fech, Fem1a, Fem1b, Fem1c, Fen1, Fermt1, Fermt2, Ferry3, Fes, Fetub, Fez1, Fez2, Ffar4, Fgd1, Fgd4, Fgd5, Fgd6, Fgf1, Fgf10, Fgf15, Fgf18, Fgf23,
Fgf4, Fgf9, Fgfr1, Fgfr1op2, Fgfr2, Fgfr3, Fgfr4, Fgfrl1, Fggy, Fgl2, Fhad1, Fhdc1, Fhip1b, Fhip2a, Fhl1, Fhl2, Fhl3, Fhl4, Fhod1, Fibp, Ficd, Fig4, Fign, Fignl1, Filip1,
Fip1l1, Fis1, Fitm2, Fiz1, Fkbp10, Fkbp11, Fkbp14, Fkbp15, Fkbp1a, Fkbp1b, Fkbp2, Fkbp3, Fkbp4, Fkbp5, Fkbp6, Fkbp8, Fkbp9, Fkbpl, Flad1, Flcn, Fli1, Flii, Flnb, Flot1, Flot2,
Flrt3, Flt1, Flt3l, Flvcr1, Flvcr2, Flywch1, Flywch2, Fmc1, Fmn1, Fmn2, Fmnl2, Fmnl3, Fmo1, Fmo2, Fmr1, Fn1, Fn3k, Fnbp1l, Fnbp4, Fndc11, Fndc3a, Fndc3b, Fndc4, Fnip1, Fnip2,
Focad, Fos, Fosl1, Fosl2, Foxa2, Foxa3, Foxc1, Foxd2, Foxf1, Foxg1, Foxh1, Foxi3, Foxj2, Foxj3, Foxk1, Foxk2, Foxl1, Foxl3, Foxn2, Foxn3, Foxo3, Foxo4, Foxo6, Foxp1, Foxp2,
Foxp4, Foxq1, Foxr1, Foxred1, Foxred2, Fpgs, Fpgt, Fra10ac1, Fras1, Frat1, Frat2, Frg1, Frg2f1, Frmd4a, Frmd4b, Frmd5, Frmd6, Frmpd1, Frs2, Frs3, Fry, Fryl, Frzb, Fscn1, Fsd1l,
Fshb, Fst, Fstl1, Fstl3, Fstl5, Fth1, Ftl1, Fto, Fubp1, Fubp3, Fuca2, Fundc1, Fuom, Furin, Fus, Fut1, Fut10, Fut4, Fut8, Fut9, Fuz, Fv1, Fxr1, Fxr2, Fxyd3,
Fxyd5, Fyb2, Fyco1, Fyn, Fyttd1, Fzd1, Fzd10, Fzd2, Fzd3, Fzd4, Fzd5, Fzd6, Fzd8, Fzd9, Fzr1, G2e3, G3bp1, G3bp2, G430095P16Rik, G6pc3, G6pdx, Gaa, Gab1, Gab2, Gab3,
Gabarap, Gabbr1, Gabpa, Gabpb1, Gabpb2, Gabra5, Gabrb3, Gabre, Gad1, Gad2, Gadd45a, Gadd45b, Gadd45g, Gadd45gip1, Gak, Gal3st3, Galc, Gale, Galk1, Galk2, Galns, Galnt1, Galnt10, Galnt11, Galnt13,
Galnt14, Galnt16, Galnt17, Galnt18, Galnt2, Galnt4, Galnt6, Galnt7, Galntl5, Galr2, Galr3, Galt, Gamt, Gan, Ganab, Ganc, Gap43, Gapdh, Gapdhs, Gapvd1, Gar1, Garem1, Garin1a, Garin5a, Garre1,
Gars1, Gart, Gas2, Gas2l1, Gas7, Gask1a, Gast, Gata2, Gata3os, Gata4, Gata5, Gata6, Gatad1, Gatad2a, Gatad2b, Gatb, Gatc, Gatd1, Gatd3a, Gatm, Gba1, Gba2, Gbe1, Gbf1, Gbp10,
Gbp11, Gbp4, Gbp5, Gbp6, Gbp7, Gbp8, Gbp9, Gcat, Gcc1, Gcc2, Gcdh, Gcfc2, Gcgr, Gch1, Gclc, Gclm, Gcn1, Gcnt1, Gcnt2, Gcsh, Gdap2, Gde1, Gdf1, Gdf6, Gdf9,
Gdi1, Gdi2, Gdpd1, Gdpd5, Gdpgp1, Gem, Gemin2, Gemin4, Gemin7, Gen1, Get1, Get3, Get4, Gfap, Gfer, Gfi1b, Gfm1, Gfm2, Gfod1, Gfod2, Gfpt1, Gfpt2, Gfra1, Gfus, Gga1,
Gga2, Gga3, Ggact, Ggct, Ggcx, Ggh, Ggn, Ggnbp1, Ggnbp2, Ggps1, Ggt7, Ggta1, Ghr, Gid4, Gid8, Gigyf2, Gimap1, Gimap6, Gimap8, Gimap9, Gin1, Ginm1, Gins1, Gins2, Gins3,
Gins4, Gipc1, Gipc2, Git1, Git2, Gja4, Gjb1, Gjb2, Gjb3, Gjc1, Gjc2, Gla, Glb1, Glb1l, Glb1l2, Glb1l3, Glcci1, Glce, Gle1, Glg1, Gli1, Gli2, Glipr1l2, Glipr2, Glis1,
Glis2, Glis3, Glmn, Glmp, Glo1, Glod4, Glp1r, Glra1, Glrx2, Glrx3, Glrx5, Gls, Gls2, Glt1d1, Gltp, Glud1, Glul, Gm10190, Gm10203, Gm10295, Gm10382, Gm10392, Gm10447, Gm10549, Gm10643,
Gm10644, Gm10715, Gm10717, Gm10718, Gm10719, Gm10720, Gm10722, Gm10762, Gm10801, Gm10840, Gm10941, Gm10974, Gm11042, Gm11096, Gm11168, Gm11175, Gm11627, Gm11992, Gm12258, Gm12830, Gm13889, Gm14393, Gm14548, Gm1553, Gm16253
